# poly(A)-specific ribonuclease activity (GO:0004535)

Organism: Mus musculus
Source: miEAA, GO Annotations indirect mature

microRNAs (14):
mmu-miR-122-5p, mmu-miR-124-3p, mmu-miR-149-5p, mmu-miR-15a-5p, mmu-miR-17-5p, mmu-miR-19b-3p, mmu-miR-24-3p, mmu-miR-324-3p, mmu-miR-329-3p, mmu-miR-340-5p, mmu-miR-362-3p, mmu-miR-362-5p, mmu-miR-758-3p, mmu-miR-7b-5p
